Organism: Homo sapiens
Source: Harmonizome dataset GO Molecular Function Annotations 2025
Set type: molecular function
Association: gene-molecular function associations from curated gene annotations
Measurement: association by literature curation

Genes (7):
P2RX1, P2RX2, P2RX3, P2RX4, P2RX5, P2RX6, P2RX7

Set: nucleotide receptor activity
Combining with a nucleotide and transmitting the signal from one side of the membrane to the other to initiate a change in cell activity. A nucleotide is a compound that consists of a nucleoside esterified with a phosphate molecule. (Gene Ontology, GO_0016502)
Link: http://amigo.geneontology.org/amigo/term/GO:0016502
